# fructose-1-phosphatase activity

Organism: Caenorhabditis elegans
Source: Gene Ontology annotations
Aspect: molecular function
Evidence codes: IEA electronic annotation

Catalysis of the reaction: beta-D-fructose 1-phosphate + H2O = D-fructose + phosphate.

Genes annotated directly (1):
- F31D4.2 (Sugar phosphate phosphatase): enables, IEA

Identifier: GO:0103026
Parent terms: is a phosphatase activity
